acetylcholine
Homo sapiens, Harmonizome dataset GeneRIF Biological Term Annotations

Set type: biological term
Association: gene-biological term associations from literature-supported statements describing functions of genes
Measurement: association by literature curation

Genes (71):
GZMB, CHRM2, CFTR, NEWENTRY, LHX8, BACE1, PTGDS, CTLA4, CHRNE, RAP2B, CHRNA3, RIC3, MUSK, ALOX15, DLC1, DRD2, CHRNB3, HTR3A, GABRA1, CHRFAM7A, PTK2, AR, GABRG2, CHRNA4, CHRM3,
SLC18A3, CHRNB1, CHRNA2, CHRNG, CAV1, CHRNB2, VSNL1, CHRM1, CLASP2, APP, SLC44A1, ACTN4, CHRNA6, PLCE1, PON1, HSPD1, CHAT, CHRNA1, CHRM4, CACNA1A, KDR, CHRNB4, NEUROD1, SLC5A7, MMP7,
LYNX1, BCHE, SYNPR, UBQLN1, CHRNA7, MAPK3, GLRA1, NRG2, PTPN11, MIR155, GSK3B, CHRNA5, CHRNA9, SLC22A4, EGFR, MAPK1, ID1, P2RX2, GABRB2, RAPSN, CDH2
